RNAi resistant WBPhenotype:0001208
Caenorhabditis elegans, WormEnrichr library RNAi Phenotypes WormBase 2018

Set type: genes associated with a phenotype

Genes (112):
aco-2 cdl-1 cfim-1 cin-4 cpf-2 cpsf-2 crn-2 cth-2 dcr-1 ddx-15 dpy-20 drh-1 E02H1.1 eif-2Bgamma ekl-1 F26E4.4 fubl-1 gfl-1 haf-4 hda-3 hecd-1 hrpu-2 htz-1 idha-1 ima-3
imb-2 ints-1 ints-4 isw-1 K12H4.5 kin-10 kle-2 let-630 lin-5 M03C11.3 marc-2 mes-4 mfap-1 mog-7 mom-2 mrpl-24 mtk-1 mut-15 mut-16 mut-7 nap-1 ncbp-2 ncl-1 npp-1 npp-16
npp-9 paa-1 phf-30 pop-1 pqn-70 pro-2 prp-17 prp-21 ran-3 rba-1 rde-1 rde-4 rha-2 rnp-2 rpl-23A.2 rpn-10 rpn-12 rsd-2 rsp-7 ruvb-1 ruvb-2 sago-1 sams-3 sams-4 sams-5
sek-3 set-16 set-33 sin-3 skr-1 slc-25A42 smg-2 smut-1 snr-7 spd-5 sumv-1 sumv-2 T19B4.5 T23D8.3 T24B8.7 T25G3.3 tceb-3 tcer-1 tftc-5 tgs-1 top-2 uri-1 vha-11 vha-3 vsra-1
W06E11.1 xpo-2 Y61A9LA.10 zfp-1 zfp-3 zhit-1 zipt-11 ZK1127.3 ZK1127.4 ZK1127.5 ZK1127.6 znf-622
